GO term: tubulin-tyrosine ligase activity
Species: Bos taurus
Database: Gene Ontology annotations
Description: Catalysis of the reaction: ATP + detyrosinated alpha-tubulin + L-tyrosine = alpha-tubulin + ADP + phosphate.
Identifier: GO:0004835
Synonyms: tubulinyl-tyrosine ligase activity
Parent terms: is a acid-amino acid ligase activity; is a catalytic activity, acting on a protein
Aspect: molecular function
Evidence codes: EXP inferred from experiment; IBA biological aspect of ancestor; IEA electronic annotation; ISS sequence or structural similarity

Genes annotated directly (1):
- TTL (tubulin tyrosine ligase): enables, EXP PMID:1520276; IEA; IBA; ISS
